riluzole CTD 00007294
Homo sapiens, Enrichr library DSigDB

Set type: genes related to a drug: targets, kinase assay hits, perturbation signatures and literature links
Resource: http://tanlab.ucdenver.edu/DSigDB/DSigDBv1.0/

Genes (20):
NPC1, VEGFA, RAB9A, ESR1, CASP9, CASP4, CASP7, NR3C1, AR, TNF, HTR1A, CYP3A4, PRKCB, IL1A, UTRN, CASP8, CYP1A2, CASP3, IL6, AHR
